Gene list: PMC9528698-NIHMS1835045-supplement-Supp Table 58 3.Xlsx-Control TTN-Gene TTN
Species: Homo sapiens
Database: Enrichr library Rummagene kinases
Study: PMC9528698
Set type: gene sets mined from supplementary tables of open-access papers
Resource: https://rummagene.com/

Genes (73):
ACTB, ADAMTS4, APOD, APOE, ARHGAP15, AZGP1, B2M, C3, CAVIN3, CCL2, CFD, CLU, CNTN1, COX7A2, COX7A2P2, CRYAB, CTSC, DLEU7, EDNRB, EID1, FTL, GPX3, GRIK1, H3-3A, H3-5,
HES1, HMGA2, IFITM2, IFITM3, IGFBP4, KAZN, KCNIP4, LDB3, LGALS1, LGI4, LRP4, LRRC59, LSAMP, MATN2, MKRN3, MT-CO1, MT-CO3, MT-CYB, MT-ND2, MT-ND4, MT-ND5, NDRG2, NPPC, NRN1, OPCML,
PDE10A, PEPD, PLA2G2A, PLP1, PTMA, RIPOR3, RPL13A, RPL7, RPLP2, S100A4, S100A6, S100B, SEMA3B, SERPINE1, SHC4, SLC1A2, SOX10, SPCS1, SPP1, TMEM176B, TNC, TSPAN15, VIM
